Organism: Mus musculus
Source: singleCellBase
Tissue: Stria vascularis

Markers, PMID 31920542 (3):
- Kcnj16 (potassium inwardly-rectifying channel, subfamily J, member 16)
- Slc26a4 (solute carrier family 26, member 4)
- P2rx2 (purinergic receptor P2X, ligand-gated ion channel, 2)

Cell type: Spindle, Stria vascularis
Papers: Single Cell and Single Nucleus RNA-Seq Reveal Cellular Heterogeneity and Homeostatic Regulatory Networks in Adult Mouse Stria Vascularis
